Organism: Homo sapiens
Source: Enrichr library lncHUB lncRNA Co-Expression
Set type: genes whose expression correlates most with the named gene across public RNA-seq samples
Resource: https://amp.pharm.mssm.edu/lnchub/

Genes (100):
- TPX2 (TPX2 microtubule nucleation factor)
- PDRG1 (p53 and DNA damage regulated 1)
- TM9SF4 (transmembrane 9 superfamily member 4)
- POFUT1 (protein O-fucosyltransferase 1)
- ADAM30 (ADAM metallopeptidase domain 30)
- OR8B12 (olfactory receptor family 8 subfamily B member 12)
- LITAFD (LITAF domain containing)
- CCT8L2 (chaperonin containing TCP1 subunit 8 like 2)
- KIF24 (kinesin family member 24)
- MRGBP (MRG domain binding protein)
- FZD2 (frizzled class receptor 2)
- OR8U3 (olfactory receptor family 8 subfamily U member 3)
- CNGA2 (cyclic nucleotide gated channel subunit alpha 2)
- TAS2R16 (taste 2 receptor member 16)
- USP17L21 (ubiquitin specific peptidase 17 like family member 21)
- CMPK2 (cytidine/uridine monophosphate kinase 2)
- HIF3A (hypoxia inducible factor 3 subunit alpha)
- USP17L19 (ubiquitin specific peptidase 17 like family member 19)
- BECN2 (beclin 2)
- USP17L11 (ubiquitin specific peptidase 17 like family member 11)
- OR4C12 (olfactory receptor family 4 subfamily C member 12)
- OR5W2 (olfactory receptor family 5 subfamily W member 2)
- ADRM1 (ADRM1 26S proteasome ubiquitin receptor)
- PSMC3 (proteasome 26S subunit, ATPase 3)
- USP17L20 (ubiquitin specific peptidase 17 like family member 20)
- NRTN (neurturin)
- MROH6 (maestro heat like repeat family member 6)
- KIF19 (kinesin family member 19)
- LINGO1 (leucine rich repeat and Ig domain containing 1)
- SPEM2 (SPEM family member 2)
- USP17L30 (ubiquitin specific peptidase 17 like family member 30)
- OR13C8 (olfactory receptor family 13 subfamily C member 8)
- IQCF2 (IQ motif containing F2)
- FAM171A2 (family with sequence similarity 171 member A2)
- PARP12 (poly(ADP-ribose) polymerase family member 12)
- LAMA5 (laminin subunit alpha 5)
- USP17L25 (ubiquitin specific peptidase 17 like family member 25)
- USP17L13 (ubiquitin specific peptidase 17 like family member 13)
- C20orf173 (chromosome 20 open reading frame 173)
- NDUFS3 (NADH:ubiquinone oxidoreductase core subunit S3)
- UBE2C (ubiquitin conjugating enzyme E2 C)
- GALR2 (galanin receptor 2)
- OR2F1 (olfactory receptor family 2 subfamily F member 1)
- C1orf232 (chromosome 1 open reading frame 230)
- OR10C1 (olfactory receptor family 10 subfamily C member 1)
- LHX3 (LIM homeobox 3)
- ZNF408 (zinc finger protein 408)
- TRAIP (TRAF interacting protein)
- OR14J1 (olfactory receptor family 14 subfamily J member 1)
- USP17L23 (ubiquitin specific peptidase 17 like family member 23)
- USP17L29 (ubiquitin specific peptidase 17 like family member 29)
- LY6E (lymphocyte antigen 6 family member E)
- P2RX2 (purinergic receptor P2X 2)
- NEUROG1 (neurogenin 1)
- USP17L12 (ubiquitin specific peptidase 17 like family member 12)
- PDCD2L (programmed cell death 2 like)
- KCNA10 (potassium voltage-gated channel subfamily A member 10)
- OR1S2 (olfactory receptor family 1 subfamily S member 2)
- MX1 (MX dynamin like GTPase 1)
- CNOT9 (CCR4-NOT transcription complex subunit 9)
- HJURP (Holliday junction recognition protein)
- THSD7B (thrombospondin type 1 domain containing 7B)
- BOC (BOC cell adhesion associated, oncogene regulated)
- USP17L24 (ubiquitin specific peptidase 17 like family member 24)
- OR6K6 (olfactory receptor family 6 subfamily K member 6)
- HM13 (histocompatibility minor 13)
- CENPB (centromere protein B)
- LINC02210-CRHR1 (LINC02210-CRHR1 readthrough)
- USP17L26 (ubiquitin specific peptidase 17 like family member 26)
- OR1S1 (olfactory receptor family 1 subfamily S member 1)
- LYPD2 (LY6/PLAUR domain containing 2)
- IFNA4 (interferon alpha 4)
- USP17L18 (ubiquitin specific peptidase 17 like family member 18)
- KIF2B (kinesin family member 2B)
- CLDN9 (claudin 9)
- PRKACG (protein kinase cAMP-activated catalytic subunit gamma)
- UNC13D (unc-13 homolog D)
- MSANTD1 (Myb/SANT DNA binding domain containing 1)
- OR10AG1 (olfactory receptor family 10 subfamily AG member 1)
- CDC25B (cell division cycle 25B)
- OGFR (opioid growth factor receptor)
- WDR62 (WD repeat domain 62)
- OR2F2 (olfactory receptor family 2 subfamily F member 2)
- OR4C13 (olfactory receptor family 4 subfamily C member 13)
- ZCCHC13 (zinc finger CCHC-type containing 13)
- USP17L22 (ubiquitin specific peptidase 17 like family member 22)
- USP17L27 (ubiquitin specific peptidase 17 like family member 27)
- H1-8 (H1.8 linker histone)
- USP17L28 (ubiquitin specific peptidase 17 like family member 28)
- BCL2L1 (BCL2 like 1)
- PLAGL2 (PLAG1 like zinc finger 2)
- ZNRF4 (zinc and ring finger 4)
- USP17L5 (ubiquitin specific peptidase 17 like family member 5)
- TTLL4 (tubulin tyrosine ligase like 4)
- CRHR1 (corticotropin releasing hormone receptor 1)
- CIMAP1A (ciliary microtubule associated protein 1A)
- OR4X1 (olfactory receptor family 4 subfamily X member 1)
- TPD52L2 (TPD52 like 2)
- HERC5 (HECT and RLD domain containing E3 ubiquitin protein ligase 5)
- MRGPRG (MAS related GPR family member G)

Gene list: LINC02710
